GO term: chromatin silencing complex
Species: Aspergillus nidulans FGSC A4
Database: Gene Ontology annotations
Description: Any protein complex that mediates changes in chromatin structure that result in transcriptional silencing.
Identifier: GO:0005677
Parent terms: is a nuclear protein-containing complex
Child terms with annotated genes: RENT complex (1); eNoSc complex (1)
Aspect: cellular component
Evidence codes: IBA biological aspect of ancestor

Genes annotated directly (2):
- ANIA_01219 (putative nuclear localization protein): part of, IBA
- ANIA_04239 (chromatin structure-remodeling complex subunit RSC7): part of, IBA

Further genes annotated to more specific terms (2):
ANIA_05871 cdcA
